Organism: Sus scrofa
Source: Gene Ontology annotations
Aspect: cellular component
Evidence codes: IBA biological aspect of ancestor; IEA electronic annotation

Genes annotated directly (4):
- MLH1 (mutL homolog 1): part of, IEA
- MLH3 (mutL homolog 3): part of, IEA; IBA
- PMS1: part of, IEA; IBA
- PMS2: part of, IEA

Further genes annotated to more specific terms (3):
- MSH6 (mutS homolog 6)
- MSH3 (mutS homolog 3)
- MSH2 (mutS homolog 2)

GO term: mismatch repair complex
Any complex formed of proteins that act in mismatch repair.
Identifier: GO:0032300
Parent terms: is a protein-containing complex; part of intracellular anatomical structure
Child terms with annotated genes: MutSalpha complex (2); MutSbeta complex (2); MutLalpha complex (2); MutLbeta complex (2); MutLgamma complex (2)
